JUGLONE
Homo sapiens, DGIdb

Targets (20):
- ALDH1A1 (aldehyde dehydrogenase 1 family member A1): DTC
- ALOX15 (arachidonate 15-lipoxygenase): DTC
- ALOX15B (arachidonate 15-lipoxygenase type B): DTC
- APEX1 (apurinic/apyrimidinic endodeoxyribonuclease 1): DTC
- BLM (BLM RecQ like helicase): DTC
- CASP1 (caspase 1): DTC
- CBFB (core-binding factor subunit beta): DTC
- HPGD (15-hydroxyprostaglandin dehydrogenase): DTC
- HSD17B10 (hydroxysteroid 17-beta dehydrogenase 10): DTC
- KAT2A (lysine acetyltransferase 2A): DTC
- KDM4E (lysine demethylase 4E): DTC
- MAPT (microtubule associated protein tau): DTC
- POLK (DNA polymerase kappa): DTC
- POLL (DNA polymerase lambda): DTC
- RECQL (RecQ like helicase): DTC
- RUNX1 (RUNX family transcription factor 1): DTC
- THRB (thyroid hormone receptor beta): DTC
- USP1 (ubiquitin specific peptidase 1): DTC
- USP2 (ubiquitin specific peptidase 2): DTC
- VDR (vitamin D receptor): DTC
